Set: pericardial cavity
Species: Danio rerio
Database: FishEnrichr library Anatomy GeneRIF Predicted zscore
Set type: genes predicted for the term from their co-expression with genes already linked to it

Genes (34):
- cdx1b (caudal type homeobox 1 b)
- klf2b (KLF transcription factor 2b)
- mul2 (mitochondrial E3 ubiquitin protein ligase 2)
- klf2a (KLF transcription factor 2a)
- lef1 (lymphoid enhancer binding factor 1)
- stac3 (SH3 and cysteine rich domain 3)
- cav1 (caveolin 1)
- pak2a (p21 protein (Cdc42/Rac)-activated kinase 2a)
- clint1a (clathrin interactor 1a)
- mmp25b (matrix metallopeptidase 25b)
- csrp1a (cysteine and glycine rich protein 1a)
- srgap2 (SLIT-ROBO Rho GTPase activating protein 2)
- spns2 (SPNS lysolipid transporter 2, sphingosine-1-phosphate)
- cxcr4b (C-X-C motif chemokine receptor 4b)
- cpa5 (carboxypeptidase A5)
- tgfb1a (transforming growth factor, beta 1a)
- aldh8a1 (aldehyde dehydrogenase 8 family, member A1)
- amh (anti-Mullerian hormone)
- cxcl12a (C-X-C motif chemokine ligand 12a)
- notch1b (notch receptor 1b)
- cfl1l (cofilin 1 (non-muscle), like)
- spi1b (Spi-1 proto-oncogene b)
- nkx2-5 (NK2 homeobox 5)
- fgf24 (fibroblast growth factor 24)
- slc12a2 (solute carrier family 12 member 2)
- selp (selectin P)
- myod1 (myogenic differentiation 1)
- smad3a (SMAD family member 3a)
- heg1 (heart development protein with EGF like domains 1)
- myo1cb (myosin Ic, paralog b)
- cdh5 (cadherin 5)
- scinlb (scinderin like b)
- mpx (myeloid-specific peroxidase)
- cebpa (CCAAT enhancer binding protein alpha)
